Transcription factor: ZNF878 (zinc finger protein 878)
Species: Homo sapiens
Database: ChEA3 tissue library, lymphatic
Content: genes co-expressed with the factor in samples of this tissue

Co-expressed genes (300):
RP11-357K9.2, SBK3, SLC10A6, ADM5, ADGRF5P2, CTNNA3, AC064850.4, RP11-235G24.2, SPP1, CTD-2331H12.5, NR5A2, RCAN1, RP11-93L14.1, AF196972.4, CCL23, RP11-536P16.5, BLCAP, ABCB10P4, RP11-432N13.2, ARMC1, TMTC4, NOL11, MEPE, TMEM70, RPL23P2,
PTP4A2P2, OACYLP, RAVER2, PAIP1, CD93, RP11-416L21.1, DDO, FABP5P2, CYCSP45, EIF1AX, ABCB10P1, ATP5F1AP2, AC010904.1, RP11-175P19.2, SENP3-EIF4A1, HECW2, NUDT11, C2CD4B, CDC25A, WDR43, RPL21P126, RP11-256K7.1, AKR7A2P1, GSX2, UBE2E1,
MAPK9, PKN3, TAF13, RPL23AP81, ADCY9, ARGFX, ALYREF, TUBB6, YRDC, AKAP12, EXOC5P1, COPG2, KMT5A, WDR31, MRPS21P1, RPL7AP7, S1PR3, GPX1P2, RP4-659I19.1, MCMBP, TNPO1, RP11-248J23.5, DDB1, PLCD4, DLAT,
ARL6IP1P2, DACT3, AFG3L2, RP11-314A20.1, RP11-379B18.1, AC074121.4, COA5, RP11-9E13.4, ARGFXP1, AGL, ARL15, EIF4BP3, RP1-40G4P.1, RP11-494M8.1, ULBP3, COL15A1, KDR, RPS3AP52, RP11-419M24.5, SETSIP, RPS2P55, RP4-595K12.1, ALKBH8, DCUN1D3, HERC2P11,
RPL35AP33, HADHAP1, DHX38, CALCRL, PRELID3BP10, BTBD1, XRCC6P4, RPS2P35, SENP3, RPL21P23, RP3-375P9.2, RPS6P22, GAPDHP25, CCT2, RP11-568J23.1, ETF1, RP11-50D9.1, FMC1-LUC7L2, MYC, TFAM, DDX21, ANKRD13B, RPL7P10, RPL7P20, ZNF436,
DDX1, ZNF849P, AC073621.2, RPS18P6, RPL23AP75, NPM1P48, RPL29P7, RP11-79P5.10, CCT7P1, CTSLP1, SPINDOC, GGTA2P, NPM3, TMX2-CTNND1, RPL29P33, RPS3AP25, CTD-2272G21.2, AC009518.2, RPS4XP8, RP11-47A17.2, RPL21P134, PRTFDC1, ZNF146, BTBD6, SCHIP1,
FKRP, IFT56, ZMPSTE24, AK6P1, MAPK12, RP11-159H22.1, RPS26P54, RP11-342F17.1, TPT1P5, RP3-486D24.1, RP11-552J9.6, ATP8B1, CTTN, C11orf91, TWF1, RPL7P44, ARHGAP18, KCNMB4, RP4-706A16.3, RPL7P12, RP11-153M3.1, PPP1R14B, KBTBD11-OT1, ST13P5, RPS4XP1,
SLC25A46, YWHAH, SLC25A1P1, AC109815.2, PIK3C2A, RPL7AP58, MOSPD1, RPS18P12, RP11-685B14.1, RARS1, NT5C3B, MATCAP2, GLULP3, TPM3P4, CCT3, RPL21P1, FAM114A2, PRPF19, PDCD11, RP11-552E4.5, XRCC6P2, HPSE2, RPL31P49, RP11-84H6.1, DNM1L,
RP11-359H18.2, NUDT21, GSG1L, AC004129.9, RP11-462L8.2, VDAC1P5, COL4A5, AC009245.3, DESI2, PSMD3, CTD-2161E19.1, RP11-561B11.1, SETP14, OR56B2, DHX33, RPS15AP12, ITPKC, HMGB1P26, ABCE1, RP11-578F21.10, STOM, AVEN, HSPD1P16, RP11-392P7.1, RPSAP76,
RPS3AP14, PI4K2B, ME3, RPSAP19, PFKP, DOCK4, RECQL, PTMAP3, HS2ST1, TMEM74, OPN1SW, RP11-462D18.2, PFKM, CTD-2033A16.2, NUAK1, RPL21P111, RP11-7D5.2, RPSAP69, HNRNPCL4, SLC9C1, RPL5P3, CAVIN3, ADAMTS1, LGALSL, NOP9,
EIF4A2P4, YBX1P6, RPS7P10, RPL5P27, AC093698.1, AC006539.2, AC108448.2, APOLD1, RP11-16F15.2, RP11-23F23.3, UBA52P7, RP11-745A24.2, RPS5P3, AC009414.1, RPS20P14, NPM1P9, RPL9P18, TRIM3, SPAG9, RPL13AP20, RPL7P48, PSMD2, RPS10P28, RPSAP61, SMG5,
PPP1R8, GS1-309P15.4, RP11-420J11.1, THBD, POLR2MP1, RAB5A, TUBB2A, PAQR3, RP11-297L17.6, YBX1P2, GSN, ARL5B, RP11-763B22.11, AKAP1, MRPS27, RPSAP3, RP1-292B18.1, DDX3X, TNPO1P3, RPL14P3, AC108479.2, RPS2P4, TUSC1, RPL23AP71, AC026954.6
